GO term: regulation of transcription by RNA polymerase II
Species: Danio rerio
Database: Gene Ontology annotations
Description: Any process that modulates the frequency, rate or extent of transcription mediated by RNA polymerase II.
Identifier: GO:0006357
Synonyms: regulation of transcription from Pol II promoter; regulation of transcription from RNA polymerase II promoter
Parent terms: is a regulation of DNA-templated transcription
Regulates: regulates transcription by RNA polymerase II
Child terms with annotated genes: negative regulation of transcription by RNA polymerase II (215); positive regulation of transcription by RNA polymerase II (300); regulation of transcription initiation by RNA polymerase II (4); regulation of snRNA transcription by RNA polymerase II (3)
Aspect: biological process
Further genes annotated only to more specific terms: 351
Evidence codes: IBA biological aspect of ancestor; IC inferred by curator; IDA direct assay; IEA electronic annotation; IGI genetic interaction; IMP mutant phenotype; ISS sequence or structural similarity

Genes annotated directly (21):
- nr1h3 (nuclear receptor subfamily 1, group H, member 3): acts upstream of or within, IDA PMID:18395439
- tcf7l1b (transcription factor 7 like 1b): involved in, IGI with tcf7l1a (has input zic2b) PMID:17215296; IBA; IEA
- bptf (bromodomain PHD finger transcription factor): acts upstream of or within, IDA PMID:26041917; IMP PMID:26041917 | involved in, IEA; IBA
- ascl1a (achaete-scute family bHLH transcription factor 1a): involved in, IDA (has input mycb) PMID:30606747; IMP (has input mycb) PMID:30606747; IEA
- tcf7 (transcription factor 7): involved in, IGI with lef1 (has input zic2b) PMID:17215296; IEA
- ctcf (CCCTC-binding factor (zinc finger protein)): acts upstream of or within, IMP PMID:21556064
- msgn1 (mesogenin 1): acts upstream of or within, IMP PMID:22890044 | involved in, IBA
- rfx2 (regulatory factor X, 2 (influences HLA class II expression)): involved in, ISS; IBA
- cbfb (core-binding factor subunit beta): acts upstream of or within, IC PMID:11110689 | involved in, IBA
- lef1 (lymphoid enhancer binding factor 1): involved in, IGI with tcf7 (has input zic2b) PMID:17215296
- smad2 (SMAD family member 2): acts upstream of or within, IGI with foxh1 PMID:17306248
- npas4l (neuronal PAS domain protein 4 like): acts upstream of or within, IMP PMID:31097478 | involved in, IBA
- sox3 (SRY-box transcription factor 3): involved in, IDA (has input cyp19a1a) PMID:30588557; IMP (has input cyp19a1a) PMID:30588557
- foxh1 (forkhead box H1): acts upstream of or within, IGI with ZFIN:ZDB-MRPHLNO-070529-5 PMID:17306248 | involved in, IBA; IEA
- tp53 (tumor protein p53): involved in, IGI with tp53 PMID:27462426; IGI with ZFIN:ZDB-MIRNAG-090929-151 PMID:27462426; IMP PMID:27462426
- crsp7 (cofactor required for Sp1 transcriptional activation, subunit 7): involved in, IEA; ISS; IBA
- supt5h (SPT5 homolog, DSIF elongation factor subunit): acts upstream of or within, IGI with ZFIN:ZDB-GENO-150417-11 PMID:19742326; IMP PMID:19742326; IMP PMID:27520065 | involved in, IEA
- klf1 (KLF transcription factor 1): involved in, IMP (occurs in cardiac muscle cell) PMID:33833125; IBA
- tcf7l1a (transcription factor 7 like 1a): involved in, IGI with tcf7l1b (has input zic2b) PMID:17215296; IBA; IEA
- klf6a (KLF transcription factor 6a): acts upstream of or within, IDA PMID:28803829 | involved in, IDA (has input ccl25b) PMID:28803829; IBA
- rad21a (RAD21 cohesin complex component a): acts upstream of or within, IMP PMID:22633399

Genes annotated directly: involved in, IBA (573):
actl6a, aebp2, alx4a, arid1aa, arid1ab, arid1b, arid4a, arid4b, arid5b, arnt, arnt2, arxa, arxb, atf4a, atf5b, atf6, atmin, atxn7l3a, atxn7l3b, bach2b, barx1, barx2, baz2a, baz2ba, bcl6aa,
bhlha9, bmal1b, bmal2, brd1b, brd7, brd9, brpf3a, brpf3b, brwd1, bsx, camta1a, carf, cc2d1a, cc2d1b, cdkn2d, cica, cicb, clocka, creb1b, creb3l1, creb3l2, creb3l3a, creb3l3l, creb5a, crebrf,
crema, crx, csrnp1a, csrnp1b, csrnp2, dachb, dbx1a, dbx1b, deaf1, dlx1a, dlx2a, dlx2b, dlx3b, dlx4a, dlx4b, dlx5a, dlx6a, dmbx1a, dmbx1b, dmrt1, dmrta2, dmtf1, drl, drll.2, ebf1a,
ebf1b, ebf2, ebf3a, egr1, egr2a, egr2b, emx1, en1a, en2a, en2b, eny2, epas1a, esr1, esr2b, esrra, esrrd, eve1, evx1, fezf1, fezf2, foxa, foxa2, foxc1a, foxc1b, foxd1,
foxd2, foxd3, foxe1, foxf1, foxf2b, foxg1b, foxg1c, foxi3a, foxi3b, foxj1a, foxj1b, foxj2, foxj3, foxk2a, foxk2b, foxl3, foxo1a, foxo1b, foxo4, foxp1b, foxp4, foxq1a, gli1, glis3, gps2,
gsc, hand2, hbp1, hhex, hic2, hif1al2, hivep1, hivep2a, hivep2b, hivep3a, hivep3b, hmx2, hmx3a, hmx3b, hmx4, hnrnpk, hopx, hoxa10b, hoxa11a, hoxa11b, hoxa13a, hoxa13b, hoxa2b, hoxa3a, hoxa5a,
hoxa9a, hoxa9b, hoxb10a, hoxb13a, hoxb2a, hoxb3a, hoxb5a, hoxb5b, hoxb6a, hoxb6b, hoxb7a, hoxb8a, hoxb8b, hoxb9a, hoxc10a, hoxc11a, hoxc13a, hoxc13b, hoxc3a, hoxc5a, hoxc6a, hoxc6b, hoxc8a, hoxc9a, hoxd10a,
hoxd11a, hoxd13a, hoxd3a, hoxd9a, hsf1, hsf4, ikzf4, ikzf5, im:7147486, im:7160358, irf2bp1, irf2bp2a, irf2bp2b, irf3, irf4a, irf5, irf6, irf9, irx4a, irx4b, irx5a, irx6a, jade1, jade2, jade3,
jmjd1ca, jmjd1cb, kat6b, kdm3b, klf11a, klf2a, klf3, klf5b, lbx1a, lbx1b, lbx2, lcorl, lhx1a, lhx2a, lhx2b, lhx3, lhx4, lhx5, lhx8b, lhx9, lin9, lmx1a, mafa, mafaa, mafba,
mafga, mafk, maza, mazb, med21, med23, med27, med29, med31, meox1, meox2a, mgaa, mideasa, mideasb, mixl1, mllt10, mnta, morf4l1, msc, msx1b, msx2a, msx2b, msx3, mtdhb, mxd1,
mxd3, mxd4, mxi1, myca, mycb, mycla, myclb, myf6, myod1, myt1a, nacc1a, ncoa7a, nfya, nfyal, nkrf, nkx1-2a, nkx1-2b, nkx2-9, nkx2.2a, nkx3.3, nkx6-2, nkx6-3, npas1, npas3, npas4a,
nr1d2a, nr2f5, nr4a3, nr5a2, nr6a1a, nr6a1b, nupr1b, onecut2, onecut3a, onecutl, otx1, otx2b, ovol1a, pax1b, pax2a, pax3b, pax6a, pax6b, pax7a, pcbp3, pcgf5a, pcgf5b, phf14, phf20a, phf20b,
phox2a, phox2ba, pias2, pias4a, pias4b, pitx2, pitx3, pnx, pou2f2b, pou2f3, pou4f3, pou5f3, pou6f1, pou6f2, ppp1r13l, prdm14, prdm15, prdm16, prdm1c, prdm2a, prdm2b, prop1, prrx1b, ptf1a, purab,
purba, purbb, purg, pygo2, rax, rcor2, rcor3, rfx1b, rfx3, rfx4, rfx6, rfx7b, rfxap, roraa, rorab, rorcb, rreb1a, rreb1b, rrp1, ruvbl1, ruvbl2, rx1, rx2, sall1a, sall3b,
scxa, scxb, sebox, shox, si:cabz01032474.1, si:cabz01054394.5, si:cabz01054394.6, si:cabz01054394.7, si:cabz01063885.1, si:cabz01069013.3, si:cabz01069015.1, si:cabz01071907.1, si:cabz01071912.2, si:ch1073-127d16.1, si:ch1073-224n8.1, si:ch1073-335m2.2, si:ch211-117k10.3, si:ch211-15d5.11, si:ch211-161m3.6, si:ch211-198a12.6, si:ch211-202h22.10, si:ch211-207i20.3, si:ch211-212k18.5, si:ch211-223a21.4, si:ch211-241e1.5,
si:ch211-246m6.4, si:ch211-253b8.2, si:ch211-276c2.4, si:ch211-284e13.5, si:ch211-86h15.1, si:ch211-89o9.6, si:ch73-109d9.2, si:ch73-144d13.5, si:ch73-144d13.7, si:ch73-158p21.7, si:ch73-221f6.1, si:ch73-266f23.3, si:ch73-299h12.8, si:ch73-347e22.4, si:ch73-367f21.6, si:ch73-382f3.1, si:ch73-40a17.4, si:ch73-52f15.5, si:ch73-59f11.3, si:dkey-109j17.5, si:dkey-14k9.3, si:dkey-210j14.3, si:dkey-226l10.6, si:dkey-228b2.6, si:dkey-237m9.1,
si:dkey-262g12.10, si:dkey-30f3.2, si:dkey-30k6.5, si:dkey-33c14.6, si:dkey-34m19.3, si:dkey-66i24.8, si:dkey-77f5.8, si:dkey-89b17.4, si:dkeyp-121d2.7, si:dkeyp-53d3.3, si:dkeyp-53d3.5, si:rp71-45k5.2, si:zfos-128g4.1, si:zfos-932h1.3, sim1a, six1a, six1b, smad1, smad10a, smad4a, smad5, smad6a, smad9, smarcb1a, smarcd2,
smarcd3a, smarcd3b, sox5, sp1, sp100.1, sp100.3, sp2, sp3a, sp3b, sp6, sp8b, sp9, spen, stat1b, stat2, stat3, stat4, supt20h, tada1, tada3l, tbx1, tbx15, tbx16l, tbx20, tbx21,
tbx22, tbx2a, tbx2b, tbx3a, tbx3b, tbx5a, tbx6, tbxta, tcf12, tcf21, tcf23, tfap4, tfdp1b, tfe3b, thap1, thap11, tlx2, tlx3a, tnni3k, tox, tox2, tox3, tox4a, trim33, trim66,
tshz1, tshz3a, usp22, vax1, vax2, vezf1a, vgll1l, vgll3, vrtn, vsx2, wiza, wizb, wu:fb93c02, wu:fe17e08, wu:fj13e08, zbed4l1, zbed4l2, zbtb11, zbtb12.1, zbtb16b, zbtb18, zbtb21, zbtb22a, zbtb22b, zbtb3,
zbtb35, zbtb44, zbtb46, zbtb48, zbtb8a, zeb1a, zfhx2, zfx, zgc:101130, zgc:101562, zgc:110045, zgc:113030, zgc:113119, zgc:113372, zgc:153115, zgc:162962, zgc:162972, zgc:171422, zgc:171599, zgc:171673, zgc:172128, zgc:173705, zgc:173713, zgc:174310, zgc:174653,
zgc:174703, zgc:77151, zhx2b, zhx3a, zmiz2, zmp:0000001003, znf1003, znf1008, znf1035, znf1040, znf1046, znf1053, znf1069, znf1077, znf1078, znf1102, znf1162, znf1167, znf1174, znf1186, znf143b, znf148, znf16l, znf276, znf281b,
znf292a, znf292b, znf319b, znf367, znf384b, znf395a, znf410, znf423, znf569l, znf608, znf609a, znf628, znf644a, znf646, znf648, znf704, znf710a, znf711, znf740b, znf821, znf865, znf982, znf995

Genes annotated directly: involved in, IEA (150):
- clockb (clock circadian regulator b)
- sox12 (SRY-box transcription factor 12)
- eomesa (eomesodermin homolog a)
- med19b (mediator complex subunit 19b)
- nck1b (NCK adaptor protein 1b)
- pou2f1a (POU class 2 homeobox 1a)
- gata2a (GATA binding protein 2a)
- znf653 (zinc finger protein 653)
- nkx3-2 (NK3 homeobox 2)
- tlx3b (T cell leukemia homeobox 3b)
- znf1117 (zinc finger protein 1117)
- cdk8 (cyclin dependent kinase 8)
- znf1136 (zinc finger protein 1136)
- hmbox1b (homeobox containing 1 b)
- e2f2 (E2F transcription factor 2)
- grhl3 (grainyhead like transcription factor 3)
- znf143a (zinc finger protein 143a)
- hlx1 (H2.0 like homeo box 1)
- si:dkey-79d12.4 (si:dkey-79d12.4)
- tfcp2 (transcription factor CP2)
- tsc22d1 (TSC22 domain family, member 1)
- cebp1 (CCAAT/enhancer binding protein (C/EBP) 1)
- med10 (mediator complex subunit 10)
- irx3b (iroquois homeobox 3b)
- zgc:65895 (zgc:65895)
- jdp2a (Jun dimerization protein 2a)
- ccnh (cyclin H)
- ccnl1b (cyclin L1b)
- mnx2b (motor neuron and pancreas homeobox 2b)
- lmx1bb (LIM homeobox transcription factor 1, beta b)
- nfe2l1b (nfe2 like bZIP transcription factor 1b)
- bcl11ba (BCL11 transcription factor B a)
- hoxd12a (homeobox D12a)
- nkx3-1 (NK3 homeobox 1)
- arid3a (AT-rich interaction domain 3A)
- kti12 (KTI12 chromatin associated homolog)
- irf1b (interferon regulatory factor 1b)
- hinfp (histone H4 transcription factor)
- med9 (mediator complex subunit 9)
- alx4b (ALX homeobox 4b)
- nrip1a (nuclear receptor interacting protein 1a)
- nobox (NOBOX oogenesis homeobox)
- ccnq (cyclin Q)
- tsc22d4 (TSC22 domain family member 4)
- pou2f1b (POU class 2 homeobox 1b)
- ctdsp1 (CTD small phosphatase 1)
- si:ch211-148l7.4 (si:ch211-148l7.4)
- stox2a (storkhead box 2a)
- cdk11b (cyclin dependent kinase 11B)
- hoxc12b (homeobox C12b)
- dbpb (D-box binding PAR bZIP transcription factor b)
- vsx1 (visual system homeobox 1 homolog, chx10-like)
- irf2a (interferon regulatory factor 2a)
- rbpjl (recombination signal binding protein for immunoglobulin kappa J region-like)
- lyl1 (LYL1 basic helix-loop-helix family member)
- znf384a (zinc finger protein 384 a)
- bcl11bb (BCL11 transcription factor B b)
- si:ch211-241b2.4 (si:ch211-241b2.4)
- sra1 (steroid receptor RNA activator 1)
- tsc22d2 (TSC22 domain family 2)
- ets1 (ETS proto-oncogene 1, transcription factor)
- nkx2-5 (NK2 homeobox 5)
- ssu72 (SSU72 homolog, RNA polymerase II CTD phosphatase)
- med18 (mediator of RNA polymerase II transcription, subunit 18 homolog (yeast))
- irx1a (iroquois homeobox 1a)
- pax7b (paired box 7b)
- otpb (orthopedia homeobox b)
- tefa (TEF transcription factor, PAR bZIP family member a)
- si:dkey-205h23.1 (si:dkey-205h23.1)
- etv6 (ETS variant transcription factor 6)
- spi1b (Spi-1 proto-oncogene b)
- ascl1b (achaete-scute family bHLH transcription factor 1b)
- pogza (pogo transposable element derived with ZNF domain a)
- ctdsplb (CTD small phosphatase like b)
- taf4b (TAF4B RNA polymerase II, TATA box binding protein (TBP)-associated factor)
- znf219 (zinc finger protein 219)
- erg (ETS transcription factor ERG)
- hlfb (HLF transcription factor, PAR bZIP family member b)
- gata2b (GATA binding protein 2b)
- znf217 (zinc finger protein 217)
- zbtb41 (zinc finger and BTB domain containing 41)
- zfp91 (ZFP91 zinc finger protein, atypical E3 ubiquitin ligase)
- si:ch211-207i20.2 (si:ch211-207i20.2)
- si:cabz01021433.2 (si:cabz01021433.2)
- cux1a (cut like homeobox 1a)
- tsc22d3 (TSC22 domain family, member 3)
- ccnt1 (cyclin T1)
- hmbox1a (homeobox containing 1a)
- alx3 (ALX homeobox 3)
- znf770 (zinc finger protein 770)
- taf4 (TATA-box binding protein associated factor 4)
- tefb (TEF transcription factor, PAR bZIP family member b)
- si:dkey-43p13.5 (si:dkey-43p13.5)
- elk3 (ETS transcription factor ELK3)
- znf280d (zinc finger protein 280D)
- cux2b (cut like homeobox 2b)
- ccnk (cyclin K)
- prdm4 (PR domain containing 4)
- epc1b (enhancer of polycomb 1b)
- ehf (ets homologous factor)
- mkxb (mohawk homeobox b)
- znf536 (zinc finger protein 536)
- uncx4.1 (Unc4.1 homeobox (C. elegans))
- rbl2 (retinoblastoma-like 2 (p130))
- zfpm1 (zinc finger protein, FOG family member 1)
- gata1b (GATA binding protein 1b)
- si:dkeyp-2e4.5 (si:dkeyp-2e4.5)
- zbtb47a (zinc finger and BTB domain containing 47a)
- znf408 (zinc finger protein 408)
- med12 (mediator complex subunit 12)
- trip6 (thyroid hormone receptor interactor 6)
- npas2 (neuronal PAS domain protein 2)
- lhx6b (LIM homeobox 6b)
- med11 (mediator complex subunit 11)
- supt3h (SPT3 homolog, SAGA and STAGA complex component)
- nr4a1 (nuclear receptor subfamily 4, group A, member 1)
- med22 (mediator complex subunit 22)
- si:ch211-261d7.6 (si:ch211-261d7.6)
- rpap2 (RNA polymerase II associated protein 2)
- ccnt2a (cyclin T2a)
- nrip1b (nuclear receptor interacting protein 1b)
- uncx (UNC homeobox)
- zfpm2a (zinc finger protein, FOG family member 2a)
- hoxc11b (homeobox C11b)
- nr1i2 (nuclear receptor subfamily 1, group I, member 2)
- si:ch73-221f6.3 (si:ch73-221f6.3)
- e2f6 (E2F transcription factor 6)
- si:ch211-79k12.2 (si:ch211-79k12.2)
- med13a (mediator complex subunit 13a)
- si:dkey-57k17.1 (si:dkey-57k17.1)
- batf2 (basic leucine zipper ATF-like transcription factor 2)
- stox2b (storkhead box 2b)
- grhl1 (grainyhead like transcription factor 1)
- si:ch211-142b24.6 (si:ch211-142b24.6)
- si:dkey-253d23.2 (si:dkey-253d23.2)
- satb2 (SATB homeobox 2)
- gata3 (GATA binding protein 3)
- zgc:173721 (zgc:173721)
- six9 (SIX homeobox 9)
- runx3 (RUNX family transcription factor 3)
- med19a (mediator complex subunit 19a)
- pou2f2a (POU class 2 homeobox 2a)
- tcf7l2 (transcription factor 7 like 2)
- dbx2 (developing brain homeobox 2)
- six5 (SIX homeobox 5)
- pax10 (paired box 10)
- lmx1al (LIM homeobox transcription factor 1, alpha-like)
- cux2a (cut like homeobox 2a)
- si:cabz01071911.4 (si:cabz01071911.4)
- nfe2l3 (nfe2 like bZIP transcription factor 3)

Genes annotated directly: involved in, IEA; IBA (61):
- e2f1 (E2F transcription factor 1)
- elk1 (ETS transcription factor ELK1)
- e2f4 (E2F transcription factor 4)
- fev (FEV transcription factor, ETS family member)
- elf1 (E74 like ETS transcription factor 1)
- erfl1 (Ets2 repressor factor like 1)
- tada2b (transcriptional adaptor 2B)
- si:ch211-153j24.3 (si:ch211-153j24.3)
- med20 (mediator complex subunit 20)
- hnf1bb (HNF1 homeobox Bb)
- pou3f1 (POU class 3 homeobox 1)
- epc1a (enhancer of polycomb 1a)
- elf3 (E74 like ETS transcription factor 3)
- hoxa1a (homeobox A1a)
- e2f3 (E2F transcription factor 3)
- fosl1a (FOS like 1, AP-1 transcription factor subunit a)
- fosb (FosB proto-oncogene, AP-1 transcription factor subunit)
- etv5b (ETS variant transcription factor 5b)
- elk4 (ETS transcription factor ELK4)
- arid3b (AT-rich interaction domain 3B)
- nfe2 (nuclear factor, erythroid 2)
- hoxb1b (homeobox B1b)
- etv5a (ETS variant transcription factor 5a)
- hnf1ba (HNF1 homeobox Ba)
- tal1 (T-cell acute lymphocytic leukemia 1)
- med6 (mediator complex subunit 6)
- med7 (mediator complex subunit 7)
- fosaa (Fos proto-oncogene, AP-1 transcription factor subunit a)
- fosl2l (FOS like 2, AP-1 transcription factor subunit like)
- med17 (mediator complex subunit 17)
- grhl2a (grainyhead like transcription factor 2a)
- med14 (mediator complex subunit 14)
- e2f7 (E2F transcription factor 7)
- tal2 (T-cell acute lymphocytic leukemia 2)
- e2f8 (E2F transcription factor 8)
- med8 (mediator complex subunit 8)
- hoxc1a (homeobox C1a)
- med1l (mediator complex subunit 1-like)
- med1 (mediator complex subunit 1)
- ubp1 (upstream binding protein 1)
- batf (basic leucine zipper ATF-like transcription factor)
- fli1rs (Fli-1 proto-oncogene, ETS transcription factor-related sequence)
- med4 (mediator complex subunit 4)
- jdp2b (Jun dimerization protein 2b)
- etv4 (ETS variant transcription factor 4)
- spi1a (Spi-1 proto-oncogene a)
- fosl1b (FOS like 1, AP-1 transcription factor subunit b)
- tada2a (transcriptional adaptor 2A)
- fli1 (Fli-1 proto-oncogene, ETS transcription factor)
- tfcp2l1 (transcription factor CP2-like 1)
- e2f5 (E2F transcription factor 5)
- pou3f3b (POU class 3 homeobox 3b)
- erfl3 (Ets2 repressor factor like 3)
- arid3c (AT rich interactive domain 3C (BRIGHT-like))
- spdef (SAM pointed domain containing ets transcription factor)
- pou3f2b (POU class 3 homeobox 2b)
- hoxb1a (homeobox B1a)
- spi2 (Spi-2 proto-oncogene)
- pou3f3a (POU class 3 homeobox 3a)
- elf2b (E74 like ETS transcription factor 2b)
- nrf1 (nuclear respiratory factor 1)

Genes annotated directly: involved in, ISS (7):
prkcbb, mapk14a, elp4, mapk14b, elp3, atoh7, smarcal1

Genes annotated directly: involved in, IBA; IEA (14):
- irf2b (interferon regulatory factor 2b)
- zfhx4 (zinc finger homeobox 4)
- zfhx3a (zinc finger homeobox 3a)
- satb1b (SATB homeobox 1b)
- znf652 (zinc finger protein 652)
- znf692 (zinc finger protein 692)
- zfhx3b (zinc finger homeobox 3b)
- yy1b (YY1 transcription factor b)
- si:ch73-109d9.3 (si:ch73-109d9.3)
- otx2a (orthodenticle homeobox 2a)
- irf7 (interferon regulatory factor 7)
- bcl11ab (BCL11 transcription factor A b)
- im:7153199 (im:7153199)
- cdx4 (caudal type homeobox 4)
